BL6379 (BCAR1)
Homo sapiens, Harmonizome dataset NURSA Protein Complexes

Set type: protein complex
Association: protein-protein complex associations by identification of protein in complex recovered using IP-MS
Measurement: protein complex by immuno-precipitation followed by mass spectrometry

Genes (164):
DDX46, SEPTIN9, GATAD2B, CCT4, EEF1A1, PDCD10, LAS1L, DDX17, GTF2I, NPM1, RRM2, RPRD2, HDAC1, DDX5, RUVBL1, POLDIP3, TUBB, KIF23, SMARCA5, EEF1D, PRKDC, TRIP13, HSP90AB1, HDAC2, RBM26,
TUBB4B, RFC1, MSH2, DDX19A, LYZ, BCAR1, KIFC1, RAVER1, MATR3, RACGAP1, HNRNPA0, NUMA1, YWHAE, KIF2C, EIF4A3, ELAVL1, CCT8, GCN1, PARP1, HCFC1, DCAF1, RANBP2, MRE11, RIF1, GAPDH,
UBE2N, HSPB1, DCTN2, ZBTB11, ECT2, CCP110, PCBP2, THEMIS, HELLS, DDB1, VIM, NIF3L1, EIF4A2, TUBA4A, HSPA1B, TUBA3E, RNF40, MEF2D, PRDX6, XRCC6, NUCLEOLIN, SH2D3A, H2BC10, PUF60, PCBP3,
KIF22, ACTG2, RBM27, TUBB2A, HSPA2, SH2D3C, RFC3, DIDO1, C4B, EXOSC6, PPIA, RBBP7, ENO1, WRNIP1, COPZ1, CCT6A, XPO1, SMC1A, DNM2, RPA1, HSPA6, XPO4, BCAR3, EIF4A1, ARHGEF1,
SNX3, BCOR, AIP, CDCA5, API5, MAD1L1, MED30, TUBB7P, RFC5, TUBB6, CLIP1, SFPQ, RFC2, HNRNPC, RUVBL2, AHNAK, PCMTD1, IRF2BP1, IRF2BP2, TARDBP, TRIM28, CCT3, UBR5, SYMPK, HSPA5,
NONO, UBA52, RFC4, DLST, ACTL6A, CHD8, HSP90AA1, DDX39A, QKI, HNRNPU, TOP2A, EEF1G, PTBP1, UBQLN4, AMBRA1, HSPA8, DCD, LCN1, PCBP1, HDLBP, NDRG1, ACTG1, FHL3, CEP97, LMNA,
CALCOCO1, EEF1A2, FLNA, RPA2, SCAF8, HNRNPK, HSPA1L, UBE2K, HNRNPM, DSP, RPL7, ZNF148, CCT2, TUBA1C
